Transcription factor: ZNF552 (zinc finger protein 552)
Species: Homo sapiens
Database: ChEA3 tissue library, circulatory
Content: genes co-expressed with the factor in samples of this tissue

Co-expressed genes (300):
UGT1A1, GTF2IP7, RP11-169L17.3, C2orf81, TVP23A, ABHD12B, PPP5D1P, FAM47E, TCEANC2, GADL1, SERPINA10, ANKRD20A19P, CYB5R5, FBXW12, CPN2, ZNF814, DCHS2, LCN15, DYNAP, NIBAN3, HUNK, SACK1F, RP11-307A17.2, OLA1P3, NPAP1,
TMEM236, CFAP92, AC109486.1, CFAP221, SFXN2, CCDC30, TMEM116, TLL2, SPDYE16, INSYN2A, ADH4, ADCY2, PDE6A, CFL1P1, IGFL4, C4BPB, UNC13C, GYG2P1, AC008072.1, GOLGA2P5, CTD-2554C21.2, SLC14A2, RP11-15J10.8, ACSM2A, DELEC1,
ZNF431, SUCLG2P4, ZNF562, ACSM2B, KIAA0825, GLB1L3, SPDYE5, ZNF774, LRRTM2, CTD-2311M21.2, CCDC125, STK33, RP5-1000K24.2, KLRD1, TTC34, NPIPB4, RP11-74M13.4, DLEU1, TYW5, C2CD3, ZNF529, ZNF445, B3GALT5, B4GALNT2, SULT1C5P,
KIR3DX1, RP11-455G16.1, MMS22L, ACSBG1, AKR1B15, DPY19L2P2, CHRM5, EMSY, RP11-646I6.3, SNX29P2, EPPIN, RP11-9J18.1, L3MBTL1, PCDHA4, RP11-44F14.1, AP3B2, HLA-L, ZNF100, MPV17L, INTS6, SLC27A5, CDKL5, POU5F2, RP11-454F8.2, RP11-153M7.3,
DRC8, UNC80, ZNF587B, ZNF714, EFCAB5, L2HGDH, DGKH, ZNF670-ZNF695, XRCC2, CLMN, CHRNA7, HINFP, GALR1, ATP5MGL, ACADSB, RP11-648O15.1, ZNF154, CCDC171, SMG1, KCNB1, ANKLE1, ZNF347, BMS1P1, SPATA6L, GPR155,
FAM106A, SHPRH, KIAA2012, GGNBP1, CIMIP5, HELB, ZNF765, SPRYD4, RP3-449O17.1, KIAA1958, RP11-308D16.2, AC156455.2, CATSPERG, C15orf40, USF3, PCDH15, RP5-1063M23.3, TAS2R64P, ZNF383, MTRFR, STARD9, ALG11, RP11-64D22.1, SEC14L6, AC073333.1,
SAG, SPDYE1, TIGD1, LHFPL5, OPHN1, CROCCP3, ZNF382, ZNF440, ERVW-1, C12orf76, ZNF519, NPIPB9, B3GAT1, WHAMMP3, RGMA, TMC2, GREB1, PATE4, RP11-453N18.1, POLR2J3, GPR83, APOL4, NPIPB5, SSBP2, ASPA,
ZNF141, GARNL3, NXNL2, CAPS2, FGF13, CTD-2206N4.4, CASP14, AMD1P4, FYB2, ADAM22, MSI2, SUZ12P1, ZNF207, ZNF891, RP11-484L7.2, PFN1P2, CTCFL, RDH16, ZNF37BP, KANSL1L, XKR5, ZC3H11D, CCDC83, HSD17B2, RP11-381O7.3,
ACBD7, ZNF680, FAM153B, AL023806.1, ZNF429, CYB5R4, AGO3, LILRA6, FAM221A, C4orf36, RP11-203I2.2, KLF8, TRAPPC3L, ZNF439, ZNF8, AC092881.1, KCNJ13, MYSM1, TUT4, PGAP1, SFMBT2, INO80D, RP11-157K17.5, ZNF546, CLLU1,
PDXDC2P, SBSPON, RAB21, ANKRD20A3P, ZNF587, FTO, C8orf34, RP11-33B1.1, WFDC1, VNN3P, PTGR2, CYP4F8, SLC71A3P, OR11A1, ZNF791, UBN2, VPS36, BDH1, EFCAB6, ZBTB25, LRCH3, ATP10B, ACOT11, ATXN3, AC024560.3,
PHC3, PRR4, HSPE1P13, RP11-226E21.4, RASEF, POLR1HASP, LDLRAD4, RP11-504P24.3, GCSAML, ZFP42, CATSPER2, ZNF788P, PRDM14, PROM2, LECT2, MTO1, TMEM229B, TMEM161B, ZNF7, DDHD1, PTBP2, CEP97, ADGRE2, AL136097.1, KLHL33,
MAPKAPK5, MCM9, SRSF12, POC1B, INO80C, CA5B, MFSD8, ZNF235, CCDC200, XKR4, ABCC6, PARP15, SCAND2P, SLC35E3, SLC4A5, RP11-386I23.1, ZPR1P1, ZDHHC15, SLC6A20, ARID1B, OTULIN, MCF2L2, NUFIP2, HAPSTR1, ZNF527
